Organism: Drosophila melanogaster
Source: FlyEnrichr library GO Biological Process GeneRIF Predicted zscore
Set type: genes predicted for the term from their co-expression with genes already linked to it

Genes (26):
Asx, Axn, Btk, cic, cno, Dg, enok, flfl, fru, Gr22e, Gr5a, InR, lgs, Nup214, Nup98-96, pasha, pyd, spen, srp, Srrm1, Tao, tay, Trl, Vav, vn,
Wnt4

Gene list: male somatic sex determination (GO:0019102)
